Disease: autosomal recessive nonsyndromic hearing loss 18A
Species: Homo sapiens
Database: GenCC gene-disease validity submissions
Identifier: MONDO:0011192

Genes (1):
- USH1C (USH1 protein network component harmonin): moderate (autosomal recessive, Ambry Genetics); strong (autosomal recessive, Labcorp Genetics (formerly Invitae)) PMID:12107438 PMID:12136232; limited (unknown, Labcorp Genetics (formerly Invitae)) PMID:31858762; limited (autosomal dominant, PanelApp Australia) PMID:10973247 PMID:10973248
